Gene list: MED4
Species: Saccharomyces cerevisiae
Database: YeastEnrichr library PPI Hubs BioGRID 2018
Set type: interaction partners of the named gene

Genes (64):
- ADE8 (phosphoribosylglycinamide formyltransferase)
- CCR4 (CCR4-NOT core exoribonuclease subunit CCR4)
- CDC48 (AAA family ATPase CDC48)
- CIN1 (Cin1p)
- CIN8 (kinesin motor protein CIN8)
- clpB
- CRM1 (exportin CRM1)
- CSE2 (Cse2p)
- CYC8 (transcription regulator CYC8)
- DHH1 (DExD/H-box ATP-dependent RNA helicase DHH1)
- DSS1 (exoribonuclease II)
- FAA2 (medium-chain fatty acid-CoA ligase FAA2)
- GAL11 (Gal11p)
- GAL4 (galactose-responsive transcription factor GAL4)
- GCD7 (translation initiation factor eIF2B subunit beta)
- GCN4 (amino acid starvation-responsive transcription factor GCN4)
- GIS2 (mRNA-binding translational activator GIS2)
- GMC2 (Gmc2p)
- GPT2 (bifunctional glycerol-3-phosphate/glycerone-phosphate O-acyltransferase GPT2)
- HUA1 (Hua1p)
- KIN28 (TFIIH complex serine/threonine-protein kinase subunit KIN28)
- LAF1 (Laf1p)
- MED1 (Med1p)
- MED2 (Med2p)
- MED6 (mediator complex subunit MED6)
- MED7 (mediator complex subunit MED7)
- MED8 (RNA polymerase II mediator complex subunit MED8)
- MOT1 (DNA-binding ATPase)
- MPT5 (Mpt5p)
- NAB2 (mRNA-binding protein NAB2)
- NDC80 (kinetochore-associated Ndc80 complex subunit NDC80)
- NUP57 (FG-nucleoporin NUP57)
- NUT1 (Nut1p)
- NUT2 (mediator complex subunit NUT2)
- PER33 (Per33p)
- PGD1 (Pgd1p)
- POM33 (nucleoporin POM33)
- RBG1 (GTP-binding protein RBG1)
- RCK1 (putative serine/threonine protein kinase RCK1)
- RGR1 (Rgr1p)
- RNQ1 (prion domain-containing protein RNQ1)
- ROX3 (Rox3p)
- RPB3 (DNA-directed RNA polymerase II core subunit RPB3)
- RPO21 (DNA-directed RNA polymerase II core subunit RPO21)
- RXT3 (Rxt3p)
- SEC5 (exocyst subunit SEC5)
- SIN4 (Sin4p)
- SNN1 (Snn1p)
- SOH1 (mediator complex subunit SOH1)
- SRB2 (Srb2p)
- SRB4 (Srb4p)
- SRB5 (Srb5p)
- SRB6 (Srb6p)
- SRB7 (Srb7p)
- SRS2 (DNA helicase SRS2)
- SSN3 (cyclin-dependent serine/threonine protein kinase SSN3)
- SWC7 (Swc7p)
- TAF10 (Taf10p)
- TAF12 (Taf12p)
- TAF13 (Taf13p)
- TAF14 (TATA-binding protein-associated factor TAF14)
- TBS1 (Tbs1p)
- VMA8 (H(+)-transporting V1 sector ATPase subunit D)
- ZRG17 (Zn(2+) transporter ZRG17)
